G protein-coupled receptor kinase activity
Mus musculus, Gene Ontology annotations

Catalysis of the reaction: ATP + G protein-coupled receptor = ADP + G protein-coupled receptor phosphate.

Identifier: GO:0004703
Synonyms: G protein coupled receptor phosphorylating protein kinase activity; G-protein-coupled receptor phosphorylating protein kinase activity; GPCR phosphorylating protein kinase activity
Parent terms: is a protein serine/threonine kinase activity
Child terms with annotated genes: rhodopsin kinase activity (2)
Aspect: molecular function
Evidence codes: IBA biological aspect of ancestor; IDA direct assay; IEA electronic annotation; IMP mutant phenotype; ISO sequence orthology; ISS sequence or structural similarity

Genes annotated directly (6):
- Grk1 (G protein-coupled receptor kinase 1): enables, IEA; ISO
- Grk2 (G protein-coupled receptor kinase 2): enables, IDA PMID:14712229; IDA PMID:1869533; IDA (has input Smo; part of positive regulation of smoothened signaling pathway) PMID:33886552; IMP (has input Oxtr; part of desensitization of G protein-coupled receptor signaling pathway) PMID:38883814; 5 more
- Grk3 (G protein-coupled receptor kinase 3): enables, IDA PMID:1869533; IDA (has input Smo; part of positive regulation of smoothened signaling pathway) PMID:33886552; IMP (has input Oxtr; part of desensitization of G protein-coupled receptor signaling pathway) PMID:38883814; IEA; 2 more
- Grk4 (G protein-coupled receptor kinase 4): enables, IEA; ISS; ISO
- Grk5 (G protein-coupled receptor kinase 5): enables, IEA
- Grk6 (G protein-coupled receptor kinase 6): enables, IMP (has input Oxtr; part of desensitization of G protein-coupled receptor signaling pathway) PMID:38883814; IEA; IBA; ISO
